Phenotype: Autoimmune thrombocytopenia
Organism: Homo sapiens
Source: Human Phenotype Ontology gene annotations
The presence of thrombocytopenia in combination with detection of antiplatelet antibodies.
Identifier: HP:0001973
Synonyms: Idiopathic thrombocytopenia; Immune thrombocytopenia
Parent terms: is a Thrombocytopenia; is a Autoimmune cytopenia

Genes with this phenotype in their diseases (45):
- ACP5 (acid phosphatase 5, tartrate resistant): Spondyloenchondrodysplasia with immune dysregulation (OMIM:607944, 12/26); Spondyloenchondrodysplasia (ORPHA:1855, occasional)
- ADA (adenosine deaminase): severe combined immunodeficiency, autosomal recessive, T cell-negative, B cell-negative, NK cell-negative, due to adenosine deaminase deficiency (OMIM:102700)
- ARHGEF1 (Rho guanine nucleotide exchange factor 1): immunodeficiency 62 (OMIM:618459, 1/2)
- ARPC5 (actin related protein 2/3 complex subunit 5): immunodeficiency 113 with autoimmunity and autoinflammation (OMIM:620565, 1/2)
- CASP10 (caspase 10): Autoimmune lymphoproliferative syndrome (ORPHA:3261, frequent); autoimmune lymphoproliferative syndrome type 2A (OMIM:603909)
- CD81 (CD81 molecule): immunodeficiency, common variable, 6 (OMIM:613496, 1/1)
- CIITA (class II major histocompatibility complex transactivator): Immunodeficiency by defective expression of MHC class II (ORPHA:572, occasional)
- CTLA4 (cytotoxic T-lymphocyte associated protein 4): Autoimmune lymphoproliferative syndrome due to CTLA4 haploinsuffiency (ORPHA:436159, frequent); autoimmune lymphoproliferative syndrome due to CTLA4 haploinsufficiency (OMIM:616100, 5/14)
- CTNNBL1 (catenin beta like 1): immunodeficiency 99 with hypogammaglobulinemia and autoimmune cytopenias (OMIM:619846, 1/1)
- DCLRE1C (DNA cross-link repair 1C): T-B-NK+ severe combined immunodeficiency due to DCLRE1C deficiency (ORPHA:275, occasional)
- DOCK11 (dedicator of cytokinesis 11): autoinflammatory disease, multisystem, with immune dysregulation, X-linked (OMIM:301109, 2/8)
- FAS (Fas cell surface death receptor): Autoimmune lymphoproliferative syndrome (ORPHA:3261, frequent); autoimmune lymphoproliferative syndrome type 1 (OMIM:601859)
- FASLG (Fas ligand): Autoimmune lymphoproliferative syndrome (ORPHA:3261, frequent); autoimmune lymphoproliferative syndrome type 1 (OMIM:601859)
- FOXP3 (forkhead box P3): immune dysregulation-polyendocrinopathy-enteropathy-X-linked syndrome (OMIM:304790, 2/28); Immune dysregulation-polyendocrinopathy-enteropathy-X-linked syndrome (ORPHA:37042, occasional)
- GALC (galactosylceramidase): Krabbe disease (OMIM:245200)
- IKZF2 (IKAROS family zinc finger 2): immunodysregulation with variable immunodeficiency and autoimmunity (OMIM:621233, 1/1)
- IL7R (interleukin 7 receptor): T-B+NK+ severe combined immunodeficiency due to IL-7Ralpha deficiency (ORPHA:169154, occasional)
- ITK (IL2 inducible T cell kinase): lymphoproliferative syndrome 1 (OMIM:613011, 1/2)
- ITPR3 (inositol 1,4,5-trisphosphate receptor type 3): immunodeficiency 133 (OMIM:621254, 3/4)
- KDM6A (lysine demethylase 6A): Kabuki syndrome 1 (OMIM:147920)
- KMT2D (lysine methyltransferase 2D): Kabuki syndrome 1 (OMIM:147920)
- LAT (linker for activation of T cells): severe combined immunodeficiency due to LAT deficiency (OMIM:617514, 2/3)
- LRBA (LPS responsive beige-like anchor protein): combined immunodeficiency due to LRBA deficiency (OMIM:614700, 10/19)
- MAGT1 (magnesium transporter 1): X-linked immunodeficiency with magnesium defect, Epstein-Barr virus infection and neoplasia (OMIM:300853, 1/1)
- NFKB2 (nuclear factor kappa B subunit 2): Deficiency in anterior pituitary function-variable immunodeficiency syndrome (ORPHA:293978, occasional)
- NHEJ1 (non-homologous end joining factor 1): Cernunnos-XLF deficiency (OMIM:611291, 2/2)
- NRAS (NRAS proto-oncogene, GTPase): autoimmune lymphoproliferative syndrome type 4 (OMIM:614470)
- PAN2 (poly(A) specific ribonuclease subunit PAN2): developmental delay with variable cardiac and renal congenital anomalies and dysmorphic facies (OMIM:621384, 1/1)
- PNP (purine nucleoside phosphorylase): purine nucleoside phosphorylase deficiency (OMIM:613179); Purine nucleoside phosphorylase deficiency (ORPHA:760, very rare)
- PRKCD (protein kinase C delta): autoimmune lymphoproliferative syndrome, type III caused by mutation in PRKCD (OMIM:615559, 1/3)
- RASGRP1 (RAS guanyl releasing protein 1): immunodeficiency 64 (OMIM:618534, 1/2)
- RFX5 (regulatory factor X5): Immunodeficiency by defective expression of MHC class II (ORPHA:572, occasional)
- RFXANK (regulatory factor X associated ankyrin containing protein): Immunodeficiency by defective expression of MHC class II (ORPHA:572, occasional)
- RFXAP (regulatory factor X associated protein): Immunodeficiency by defective expression of MHC class II (ORPHA:572, occasional)
- SASH3 (SAM and SH3 domain containing 3): immunodeficiency 102 (OMIM:301082, 3/4)
- SMPD1 (sphingomyelin phosphodiesterase 1): Chronic visceral acid sphingomyelinase deficiency (ORPHA:77293, very rare)
- SOCS1 (suppressor of cytokine signaling 1): autoinflammatory syndrome with immunodeficiency (OMIM:619375, 3/10)
- STAT1 (signal transducer and activator of transcription 1): STAT1-related autoimmune enteropathy and endocrinopathy-susceptibility to chronic infections syndrome (ORPHA:391487, occasional)
- STAT3 (signal transducer and activator of transcription 3): STAT3-related early-onset multisystem autoimmune disease (OMIM:615952, 7/13)
- STAT5B (signal transducer and activator of transcription 5B): Laron syndrome with immunodeficiency (ORPHA:220465, occasional)
- STIM1 (stromal interaction molecule 1): combined immunodeficiency due to STIM1 deficiency (OMIM:612783, 3/3)
- TLR7 (toll like receptor 7): systemic lupus erythematosus 17 (OMIM:301080, 1/3)
- TOP2B (DNA topoisomerase II beta): B-cell immunodeficiency, distal limb anomalies, and urogenital malformations (OMIM:609296, 1/1)
- TPP2 (tripeptidyl peptidase 2): Autoimmune hemolytic anemia-autoimmune thrombocytopenia-primary immunodeficiency syndrome due to TPP2 deficiency (ORPHA:444463, obligate); immunodeficiency 78 with autoimmunity and developmental delay (OMIM:619220, 5/6)
- ZAP70 (zeta chain of T cell receptor associated protein kinase 70): Combined immunodeficiency due to ZAP70 deficiency (ORPHA:911, very rare)
